BMT2 (Saccharomyces cerevisiae): relations recorded in curated interaction databases

BMT2 interacts with CCR4 (BioGRID) [PMID 29158339]; NOC4 (BioGRID) [PMID 29361028].